Organism: Homo sapiens
Source: ChEA3 tissue library, pancreas
Content: genes co-expressed with the factor in samples of this tissue

Co-expressed genes (300):
CTSL3P, CTD-2509G16.3, EIF4BP9, OR7E121P, RP11-77P16.3, CTD-2509G16.1, UBTFL6, RP11-973N13.2, RP4-800O15.3, IGLV5-37, OR8K3, RP11-510M2.7, MTND4LP26, OR3B1P, RP11-603B24.6, RP11-365H23.1, ARL2BPP7, OR5L2, RP11-440D17.6, CTD-3187F8.15, OR10P1, OR4K4P, OR11I1P, OR6Y1, RP11-355I22.8,
RP11-321E2.9, IGLV1-41, MRGPRX2, SLC25A3P1, RP11-395M19.1, PTX4, OR2B11, F9, TRAV3, IGLC6, FAM106C, RP11-451F14.1, MIOXP1, RP11-12A2.1, TRBV21-1, RP11-434C1.5, PHB1P9, RP11-123K3.4, CRYZP1, TMPRSS11F, RP11-74M13.5, BCL9P1, TNFRSF17, PKDREJ, RP11-302K17.3,
SEMG2, SLC16A6P1, ADAD1P2, EIF5A2P1, PRSS57, RPL34P21, RP11-420O16.2, RP11-398J16.1, RP1-273G13.2, RPS6KB1, IGKV1OR10-1, CSNK2A2, OR51J1, BMS1P21, AC021106.1, WNT1, CH17-431G21.1, AOC2, AC090958.1, MAML2, TRDV2, NET1, SAP130, BARHL2, ZKSCAN8P1,
SMTNL1, TCP11, FKBP6, CTC-344H19.6, AFM, RP11-697E2.6, SNX18P13, PATL1, TRBV4-3, RP11-392A14.9, HNRNPA1P49, RP11-536L3.4, MASTL, AC098828.3, YY1, GUCY2EP, TOP2A, MTND6P32, AC104308.2, RP11-545J16.1, HNRNPUL1, CDK12, PRR11, NPM1P26, AC006987.4,
NAF1, NIFKP8, RUMY3, COX6B1P5, MSL1, NANOGP4, PRDM8, MTND4P10, TPM3P6, ARL13A, ARF6, SIX4, RP11-328C8.2, SEMA3A, AURKC, TTLL13, RP11-334A14.2, DONSON, HNRNPA3P9, KRT8P43, LMNB1, CD274, MTATP6P19, TRBJ2-2P, WDR26,
TRGV10, BCAR3, FANCM, MYSM1, SEC14L1, RP11-400K9.2, HMGA1P8, SNRPCP4, RP11-88H1.1, RP1-102E24.6, RP3-425C14.6, AC003006.7, PAQR9, IRS1, RP11-397P13.7, CNOT6, RP11-62C3.8, RP11-527L4.9, SETP8, HCG19P, NFAT5, TFAP2A, MTCYBP3, RP3-417G15.1, MED1,
ATG16L1, DCBLD2, TFAP2E, SENP1, ASPH, NUP153, AREL1, ARL4C, CSE1L, RFX7, TSSK1A, SLC5A3, UNC93B5, HMGN1P2, ALG1L7P, MTMR1, ITGB1BP2, SDR42E1P2, NIPA2P1, ANP32D, RP5-1073F15.1, HSD17B1P1, CLEC4F, PLAU, SCAF4,
RP5-837J1.1, LBR, RP3-406A7.5, RP11-551G24.2, HNRNPA1P15, RPRD1B, RP11-164N20.2, RP3-395C13.1, RP11-710E1.1, DHX9P1, DNAJC19P5, RPS6P23, PPP3R2, TULP2, NPM1P8, HAUS6, AC068134.10, RP11-511H9.3, HIGD1AP9, RPL36AP33, CYCSP27, MTBP, ETV6, CDK6, MTCO2P17,
TECTA, CCNK, YLPM1, HMGA1, XXBAC-B476C20.11, SMARCD2, PHLDA1, ZNF648, RP11-77K12.1, SNAPC5P1, MTND3P17, LRP8, KCNJ9, RCOR1, SIGLEC20P, DEPDC1B, LL0XNC01-177E8.2, RPS15AP9, AC006946.12, RP11-407N17.2, RPL7P35, RP11-512N21.1, FTHL18P, HNRNPA3P2, HNRNPA1P62,
RSL24D1P2, POM121C, OR8B3, KB-1907C4.2, RP11-655M14.4, RP5-937E21.1, RP11-809N8.6, SUPT16H, RP11-64D22.5, FAM3C2P, RP11-548H18.2, AC010731.6, ELF4, ATP5F1AP8, HNRNPD, LSM12P1, ABC7-481722F1.1, MTRNR2L13, OR5B10P, RP11-286H14.1, AC012513.4, CTD-2083E4.5, ITPRID2, RPL31P60, PSMD10P1,
ZSCAN12P1, CTC-422A18.2, HNRNPA1P59, TRAV38-1, RPS29P13, RFFL, UBE2Q2P8, ADSS2, ELOCP19, PPP2R5C, KCTD9P5, RP11-326C3.16, DNAJC19P4, EREG, RP11-265D19.6, TIMM8BP1, SDR42E1P4, MTND5P15, AC062022.1, NPM1P41, WDHD1, GPSM2, LDHAL6FP, FNTAP1, NSD2,
B4GALT4, OR7E87P, OR7A3P, RASA1, FAM238A, NAA25, HNRNPA1P16, OLA1P1, IGKV1D-16, IDI2, PKN2, ZKSCAN8, AC090094.1, KLF8P1, LHX1, HNRNPA3, UQCRFS1P3, GK2, GUCA1B, ZNF207, TSSK3, RP11-399E6.2, HIVEP1, KIF11, TBC1D3H

Transcription factor: ZNF705E (zinc finger protein 705E, pseudogene)
